Organism: Canis lupus familiaris
Source: Gene Ontology annotations
Aspect: biological process
Evidence codes: IEA electronic annotation

Genes annotated directly (1):
- TMEM182 (transmembrane protein 182): involved in, IEA

Further genes annotated to more specific terms (3):
- CD9 (CD9 molecule)
- MYMX (myomixer, myoblast fusion factor)
- PTGFRN (prostaglandin F2 receptor inhibitor)

GO term: myotube differentiation involved in skeletal muscle regeneration
The process in which a relatively unspecialized cell acquires specialized features of a myotube cell. Myotube differentiation starts with myoblast fusion and the appearance of specific cell markers (this is the cell development step). Then individual myotubes can fuse to form bigger myotubes and start to contract. This process occurs as part of the process of skeletal muscle regeneration. Myotubes are multinucleated cells that are formed when proliferating myoblasts exit the cell cycle, differentiate and fuse.
Identifier: GO:0014908
Parent terms: is a myotube differentiation; part of skeletal muscle tissue regeneration
Child terms with annotated genes: myoblast fusion involved in skeletal muscle regeneration (3); myotube cell development involved in skeletal muscle regeneration (1)
